# nephrotic syndrome type 11

Organism: Rattus norvegicus
Source: Alliance of Genome Resources disease annotations
Evidence codes: IEA electronic annotation

A familial nephrotic syndrome characterized by onset in the first decade of life of steroid resistant progressive renal disease that has material basis in homozygous or compound heterozygous mutation in the NUP107 gene on chromosome 12q15.

Associated genes (1):
- Nup107 (nucleoporin 107): implicated via orthology, IEA based on NUP107 (Hsa)

Identifier: DOID:0080385
Synonyms: NPHS11
Parent terms: is a autosomal recessive disease; is a familial nephrotic syndrome
